# HUT78

Organism: Homo sapiens
Source: Harmonizome dataset CCLE Cell Line Gene Mutation Profiles
Set type: cell line
Association: gene-cell line associations by mutation of gene in cell line
Measurement: gene mutation by hybrid capture sequencing

A immortal human blood cell line cell that has the characteristics: Human cell line derived from T cell of a patient with Sezary syndrome. Producing IL-2. TKG0375(Deposited from Tohoku Univ.). (Cell Line Ontology, CLO_0051010)

Genes (92):
- TP53 (tumor protein p53)
- COQ8A (coenzyme Q8A)
- BCL11B (BCL11 transcription factor B)
- RIMS2 (regulating synaptic membrane exocytosis 2)
- LRGUK (leucine rich repeats and guanylate kinase domain containing)
- GAS7 (growth arrest specific 7)
- SBK1 (SH3 domain binding kinase 1)
- GRIA3 (glutamate ionotropic receptor AMPA type subunit 3)
- JAK1 (Janus kinase 1)
- PRKACA (protein kinase cAMP-activated catalytic subunit alpha)
- VPS13B (vacuolar protein sorting 13 homolog B)
- ADAM28 (ADAM metallopeptidase domain 28)
- MAP3K14 (mitogen-activated protein kinase kinase kinase 14)
- FGR (FGR proto-oncogene, Src family tyrosine kinase)
- DGKB (diacylglycerol kinase beta)
- KMT2C (lysine methyltransferase 2C)
- PASK (PAS domain containing serine/threonine kinase)
- GATA1 (GATA binding protein 1)
- NEK3 (NIMA related kinase 3)
- NCAM1 (neural cell adhesion molecule 1)
- FANCD2 (FA complementation group D2)
- MSH3 (mutS homolog 3)
- BLM (BLM RecQ like helicase)
- CSNK1A1L (casein kinase 1 alpha 1 like)
- KLK7 (kallikrein related peptidase 7)
- NR1H2 (nuclear receptor subfamily 1 group H member 2)
- USP6 (ubiquitin specific peptidase 6)
- BCL11A (BCL11 transcription factor A)
- CEP43 (centrosomal protein 43)
- STK31 (serine/threonine kinase 31)
- RPS6KA5 (ribosomal protein S6 kinase A5)
- NCOA3 (nuclear receptor coactivator 3)
- MAPKBP1 (mitogen-activated protein kinase binding protein 1)
- C1QTNF12 (C1q and TNF related 12)
- PDGFRA (platelet derived growth factor receptor alpha)
- DNAH8 (dynein axonemal heavy chain 8)
- RAPGEF2 (Rap guanine nucleotide exchange factor 2)
- EPHA5 (EPH receptor A5)
- TLK1 (tousled like kinase 1)
- STAG3 (STAG3 cohesin complex component)
- AKAP12 (A-kinase anchoring protein 12)
- SMC2 (structural maintenance of chromosomes 2)
- HNF1A (HNF1 homeobox A)
- RASGRF1 (Ras protein specific guanine nucleotide releasing factor 1)
- MYLK3 (myosin light chain kinase 3)
- FN1 (fibronectin 1)
- BRD2 (bromodomain containing 2)
- GUCY1A2 (guanylate cyclase 1 soluble subunit alpha 2)
- MAF (MAF bZIP transcription factor)
- ADAM17 (ADAM metallopeptidase domain 17)
- VEGFC (vascular endothelial growth factor C)
- PSKH2 (protein serine kinase H2)
- TAOK1 (TAO kinase 1)
- ILK (integrin linked kinase)
- ALPK1 (alpha kinase 1)
- TP63 (tumor protein p63)
- MAML2 (mastermind like transcriptional coactivator 2)
- BCR (BCR activator of RhoGEF and GTPase)
- MAML3 (mastermind like transcriptional coactivator 3)
- EIF4E (eukaryotic translation initiation factor 4E)
- GUCY2C (guanylate cyclase 2C)
- TNRC6B (trinucleotide repeat containing adaptor 6B)
- HIF1A (hypoxia inducible factor 1 subunit alpha)
- NPR1 (natriuretic peptide receptor 1)
- FGFR3 (fibroblast growth factor receptor 3)
- NTRK2 (neurotrophic receptor tyrosine kinase 2)
- ACACA (acetyl-CoA carboxylase alpha)
- CACNB2 (calcium voltage-gated channel auxiliary subunit beta 2)
- PRKCA (protein kinase C alpha)
- TTBK1 (tau tubulin kinase 1)
- LTBR (lymphotoxin beta receptor)
- NRAS (NRAS proto-oncogene, GTPase)
- EPHA6 (EPH receptor A6)
- LMNA (lamin A/C)
- BRSK2 (BR serine/threonine kinase 2)
- CHD1 (chromodomain helicase DNA binding protein 1)
- RARA (retinoic acid receptor alpha)
- DIABLO (diablo IAP-binding mitochondrial protein)
- MECOM (MDS1 and EVI1 complex locus)
- CSF1R (colony stimulating factor 1 receptor)
- UNC79 (unc-79 subunit of NALCN channel complex)
- MAP3K1 (mitogen-activated protein kinase kinase kinase 1)
- TRPS1 (transcriptional repressor GATA binding 1)
- FLI1 (Fli-1 proto-oncogene, ETS transcription factor)
- CLTCL1 (clathrin heavy chain like 1)
- NOTCH4 (notch receptor 4)
- EPS15 (epidermal growth factor receptor pathway substrate 15)
- PAX3 (paired box 3)
- PIK3C2B (phosphatidylinositol-4-phosphate 3-kinase catalytic subunit type 2 beta)
- PRKDC (protein kinase, DNA-activated, catalytic subunit)
- TAF1L (TATA-box binding protein associated factor 1 like)
- TRIM36 (tripartite motif containing 36)
